Relations of Homo sapiens TSPO2 in curated interaction databases, through Pathway Commons

TSPO2 interacts with AHNAK2 (IntAct/BioGRID) [PMID 32296183]; AQP6 (IntAct/BioGRID) [PMID 32296183]; ARL13B (IntAct/BioGRID) [PMID 32296183]; ASGR2 (IntAct/BioGRID) [PMID 32296183]; ASZ1 (IntAct/BioGRID) [PMID 32296183]; BIK (IntAct/BioGRID) [PMID 32296183]; CD53 (IntAct/BioGRID) [PMID 32296183]; CD69 (IntAct/BioGRID) [PMID 32296183]; CD79A (IntAct/BioGRID) [PMID 32296183]; CERS4 (IntAct/BioGRID) [PMID 32296183]; CLDN4 (IntAct/BioGRID) [PMID 32296183]; CNR2 (IntAct/BioGRID) [PMID 32296183]; COL4A5 (IntAct/BioGRID) [PMID 32296183]; CPLX4 (IntAct/BioGRID) [PMID 32296183]; CREB3L1 (IntAct/BioGRID) [PMID 32296183]; DKK4 (IntAct/BioGRID) [PMID 32296183]; EBP (IntAct/BioGRID) [PMID 32296183]; EFNA5 (IntAct/BioGRID) [PMID 32296183]; EMP1 (IntAct/BioGRID) [PMID 32296183]; ERGIC3 (IntAct/BioGRID) [PMID 32296183]; ERP29 (IntAct/BioGRID) [PMID 32296183]; FCER1G (BioGRID) [PMID 32296183]; FCGR1A (IntAct/BioGRID) [PMID 32296183]; FFAR2 (IntAct/BioGRID) [PMID 32296183]; FNDC9 (IntAct/BioGRID) [PMID 32296183].
TSPO2 interacts with FXYD3 (IntAct/BioGRID) [PMID 32296183]; GGT7 (IntAct/BioGRID) [PMID 32296183]; GJB5 (IntAct/BioGRID) [PMID 32296183]; GPR152 (IntAct/BioGRID) [PMID 32296183]; GPR42 (IntAct/BioGRID) [PMID 32296183]; IGFBP5 (IntAct/BioGRID) [PMID 32296183]; KCNJ6 (IntAct/BioGRID) [PMID 32296183]; KLRC1 (IntAct/BioGRID) [PMID 32296183]; LRRC59 (IntAct/BioGRID) [PMID 32296183]; MAL (IntAct/BioGRID) [PMID 32296183]; MARCHF2 (IntAct/BioGRID) [PMID 32296183]; MFF (IntAct/BioGRID) [PMID 32296183]; MFSD6 (IntAct/BioGRID) [PMID 32296183]; MS4A1 (IntAct/BioGRID) [PMID 32296183]; PDZK1IP1 (IntAct/BioGRID) [PMID 32296183]; PLEKHO1 (IntAct/BioGRID) [PMID 32296183]; PSCA (BioGRID) [PMID 32296183]; RELL2 (IntAct/BioGRID) [PMID 32296183]; RETREG3 (IntAct/BioGRID) [PMID 32296183]; RPRM (IntAct/BioGRID) [PMID 32296183]; SLC10A1 (IntAct/BioGRID) [PMID 32296183]; SLC10A6 (IntAct/BioGRID) [PMID 32296183]; SLC16A2 (BioGRID) [PMID 32296183]; SLC34A2 (IntAct/BioGRID) [PMID 32296183]; SLC41A3 (IntAct/BioGRID) [PMID 32296183].
TSPO2 interacts with SLC7A1 (IntAct/BioGRID) [PMID 32296183]; SPAG4 (IntAct/BioGRID) [PMID 32296183]; STOM (IntAct/BioGRID) [PMID 32296183]; SYT2 (IntAct/BioGRID) [PMID 32296183]; TMEM140 (IntAct/BioGRID) [PMID 32296183]; TMEM54 (IntAct/BioGRID) [PMID 32296183]; TMEM80 (IntAct/BioGRID) [PMID 32296183]; VSIR (IntAct/BioGRID) [PMID 32296183].